# DICOFOL

Organism: Homo sapiens
Source: DSigDB
Evidence: text mining of abstracts

Genes named with it (2):
- DDT (D-dopachrome tautomerase): PMID 22875286, 21051069, 21872331, 21864957, 23251102, 20828933
- KRT5 (keratin 5): PMID 22580748, 21195548, 20213056, 20443138, 21107999, 22464189
